Cystic Fibrosis
Homo sapiens, DisGeNET, all sources

UMLS: C0010674
Class: Disease or Syndrome

Score 0.3 or more (11):
CFTR, TGFB1, SCNN1B, DCTN4, SCNN1A, SCNN1G, CLCA4, FCGR2A, STX1A, TNFRSF1A, ENG

Score 0.1 to 0.3 (30):
PRSS1, CLCN2, MUC2, MUC1, MBL2, SERPINA1, SLC9A3, HFE, MUC4, DNASE1, ELANE, HLA-DRB9, IL1B, IL6, CXCL8, IL10, MET, MPO, MUC5AC, NOS2, ABCB1, TNF, ABCB6, SLC9A6, SMOX,
FEV, ANO1, SLC26A9, COPD, MUC5B

Score below 0.1, mostly text-mined (811):
ADRB2, TLE5, IL1A, MMP9, SPINK1, TLR4, PLF, GSTM1, IL17A, BPIFA1, ALB, APRT, CLCA1, MFAP1, ABCC1, NOS1, S100A8, TLR2, AAVS1, ACTB, BPI, DEFB1, GLB1, IGF1, LUM,
SMPD1, ABCG2, SLC6A14, CELA3B, CEL, GCG, GSTP1, GSTT1, PPARG, PTGS2, SFTPD, PDE5A, NHERF1, SLC27A5, SUMF2, HPGDS, SPX, PARP9, MIR155, A2M, ARSB, BCL2, BRCA1, CAMP, CAT,
COL1A2, CRP, GH1, HMGB1, HSPA4, IFNG, CXCR1, S100A9, SCT, SULT1E1, TLR5, VEGFA, BEST1, WNT2, XBP1, TBC1D9, MBL3P, NLRP3, SFTPA1, ATP12A, CASP3, CD14, CPOX, DECR1, DMD,
CELA1, ESR1, GCLC, HIF1A, ICAM1, IFNB1, IFRD1, IL1RN, CXCR2, IL13, KNG1, KRT8, LCN2, LIPE, MDM4, MSH3, MT-CO2, MYD88, NFE2L2, SLC26A4, PGD, PIK3CA, PIK3CB, PIK3CD, PIK3CG,
PRTN3, ABCC8, TRBV20OR9-2, TGM2, EZR, VIP, ZFP36, BECN1, ADIPOQ, HDAC6, EBP, EHF, TBX22, ISYNA1, TREM1, TRPV4, WNK1, ABCC11, SLCO6A1, GSTK1, ABCA4, AFP, AGER, AGTR2, AIF1,
AKT1, ANXA5, AREG, ARRB2, ASAH1, TSPO, CAST, CASP1, CD40LG, CD59, CDKN1A, CDKN2A, CHI3L1, CHIT1, CHRM3, CLCN1, CCR5, CTNNB1, CTSB, CTSG, CTSS, CYP3A4, ACE, DDIT3, DEFB4A,
DNAH5, DNMT3B, EDNRA, EGFR, EPO, ERN1, F2RL1, F5, FOXI1, FLNC, FUT3, FUT4, GABPA, GC, GPT, CXCL2, GSTM3, GUCY2C, HBA1, HBB, HGF, HLA-DQA1, HLA-DQB1, HLA-DRB1, HLA-G,
HMOX1, HSPD1, CFI, IGFBP3, IL9, IL18, KCNH2, KCNN4, KRT18, KRT19, LEP, LPO, SMAD3, MIF, MMP1, MMP2, MMP7, NOS3, P2RY2, PAEP, PGF, PGM3, PI3, PKD1, PLCB3,
PON1, PREP, MAPK1, PRSS8, RHO, RNF5, SAA1, SCNN1D, CCL5, CCL21, SFTPB, SLC11A1, SLPI, SP1, STAT1, STAT3, ADAM17, TAP1, TCF7L2, TRB, TRPC6, TWIST1, TXN, VCP, XBP1P1,
FZD4, PIAS1, NR1I2, SQSTM1, FGF19, PARP3, ABCC5, CELA3A, AHSA1, TNFSF13B, TCFL5, MASP2, CAPN10, CTRC, NT5C2, SIRT1, LPAR3, HAVCR1, SLC39A1, STK39, TRBV16, TRBV7-9, TRBC1, IL23A, TLR9,
LGALS14, RGMA, GOPC, LGR6, SLC26A6, FSD1, FSD1L, HSH2D, MRGPRX3, MRGPRX4, GPR151, OXER1, MMAA, GPRC6A, MRGPRX1, DNAAF3, LRRC26, MIR146A, MIR17, VN1R17P, GPR166P, SFTPA2, VIM2P, DEFB4B, ERICD,
MTCO2P12, LOC111674463, SERPINA3, ABO, ACHE, ACO2, ADA, ADCYAP1, ADRA1A, ADRA2B, AHR, ALOX15, AMFR, AMPD1, AMPD2, ANGPT2, ANK1, ANXA1, XIAP, APOE, FAS, AQP9, ARG1, RHOA, STS,
ATP2A2, ATP5F1E, AVP, AZU1, BAG1, BID, BRS3, C3, VPS51, CA12, CALCR, CALR, CALU, CAPN1, CASP8, CAV1, CAV2, SERPINA6, CD1D, ENTPD1, CDC25C, CEACAM5, CEBPB, CETN1, CEACAM3,
CEACAM8, CLCN7, ATF2, CREBBP, CRK, MAPK14, CSK, CSTB, CCN2, CTSL, CYP1A2, CYP2C19, DAB2, DCN, DCT, DNAH6, SLC26A3, ATN1, EDN3, EDNRB, EFNA5, EGF, ELF5, ELK3, ELN,
ADGRE1, SLC29A1, EPHA3, EPHB1, EPHB2, F2, F10, PTK2B, BPTF, FCGR3A, FCGR3B, FCN1, FGF7, FGF10, FGFR2, FGFR4, FOXJ1, FOXO1, FLNA, FLT1, FNTA, FPR2, MTOR, FUT1, FUT2,
GBA1, GBA1LP, GHRHR, GHSR, GIP, GJB2, GLI1, GLP1R, GLS, GNAO1, GNAS, GOT2, GP2, UTS2R, GPR42, NR3C1, GRM1, GRM5, CXCL1, GSR, GSTM2, GTF2H1, GUSB, GYPA, GYPB,
GYPE, H2AX, HBA2, HCFC1, HTT, HEXA, NRG1, HLA-A, HLA-B, HLA-DQA2, HLA-DQB2, HLA-H, HMBS, HOXA2, HOXD13, HP, PRMT1, HSD11B2, HSF1, HSPA5, HSPA9, HSPB1, HSPB2, HSP90AA1, HSPG2,
HTC2, HTR2A, IFI16, IFNA1, IFNA13, IFNGR1, IGFBP2, IGHM, IKBKB, IL2, IL4, IL7, IDO1, CXCL10, INS, INPP5D, IRF1, IRF6, ITGA2B, ITK, KCNK3, KCNQ1, KRAS, KRT13, LAMB3,
LBP, LCN1, LCT, LIF, LMNA, MARCKS, MDK, MEFV, MIP, MMP8, MPI, MSH2, MSRA, MT-CO1, MT-ND4, MUC6, MUC7, MYC, MYLK, CEACAM6, NCF4, NFKB1, NHS, GNE, NME1,
NPC1, NPPA, NPR3, NTRK1, OAS1, TNFRSF11B, OPRD1, P2RX1, P2RX3, P2RX4, P2RX5, P2RX7, P2RY1, P2RY11, FURIN, PAH, SERPINE1, PAM, PCBD1, PCK1, PCNA, PDE7A, PDK1, PECAM1, ATP8B1,
SERPINE2, PKM, PLA2G1B, PLA2G2A, PLA2G4A, PLAU, PLCD1, PLG, SERPINF2, PLOD1, POMC, PON2, PPARA, PPP2R1A, PRKAA2, PRKCA, PRKCD, PRKCE, MAPK3, MAPK8, MAPK9, PRL, PRNP, PROS1, MASP1,
TAS2R38, PTEN, PTH, PTX3, RAB27A, RAD51, MOK, RANGAP1, RARRES2, RBP1, REG1A, RELA, RGS2, RNASE3, RPS27A, S100A1, S100A12, S100B, SAA2, SAG, CCL3, CCL17, CXCL6, SELP, SFTPC,
SGK1, SI, SIPA1, SLC1A5, SLC2A1, SLC6A2, SLC6A8, SLC12A2, SLC15A2, SLC22A3, SMS, SRI, SSTR4, ST14, STAT6, STATH, SYT1, TAP2, TAT, TCEA1, TCF4, TF, THBS1, TIMP1, TLR1,
TNFRSF1B, TP53, TRH, TRPC3, TYMS, TYR, TYRP1, UBC, UCHL1, UQCRC1, UROD, VCAM1, VDAC1, VDR, VTN, VWF, YY1, YWHAZ, MOGS, AIMP2, NR4A3, FGF23, H4C9, H4C1, H4C4,
H4C6, H4C12, H4C11, H4C3, H4C8, H4C2, H4C5, H4C13, H4C14, NR0B2, RECK, KHSRP, DNAH11, ABCC3, SNAP23, SOCS2, MGAM, HSPB3, TRPA1, USP10, P2RX6, CCNE2, ATG12, LPAR2, CD163,
VAMP3, GRAP2, NCR1, EIF2AK3, SLC4A7, TBPL1, BAG3, CLCA3P, HDAC9, DELE1, SLC23A2, TOM1, BCAP31, FAM13A, G3BP1, CDK2AP2, ZMPSTE24, KLF2, RACK1, RAPGEF3, GPNMB, FST, KAT5, ERN2, KHDRBS1,
CXCR6, CD226, PTGES3, CCL27, SUB1, STIP1, SPACA9, RPP14, CHEK2, TMC6, LMTK2, SIRT2, P2RX2, JMJD6, RRP8, BRD4, TSPAN12, PADI4, NUP62, SH3BP4, SLC39A6, PART1, RNF19A, POLDIP2, PTPN22,
SACS, DNAI1, SGSM3, LAMTOR2, SETD2, PYCARD, CD274, SLC39A2, STOML2, IL22, EJM2, F11R, MEMO1, SDF4, CPA4, HGH1, SPG21, TRPV2, GDE1, SF3B6, ASIC5, FXYD5, UGT1A1, TRPM4, MED18,
TRPM7, SYTL2, MARCHF1, SLC52A1, ELP2, CHDH, TRPV6, PLXNA3, ATF7IP, CISD1, USE1, SEPTIN3, TRPV5, ASAH2, POLE4, RETN, SPHK2, SLC12A9, ACKR3, AKR1B10, NLN, RPTOR, GBA2, GBA3, POLD4,
HAMP, NLRC4, SELENOK, LRRC4, CLEC7A, GORASP1, MARCKSL1, UBE2Z, WNK4, CHAC1, ADIPOR2, HSPBAP1, EHMT1, METTL8, LPCAT1, WLS, WDR26, COASY, ITFG1, AMN, CRISPLD2, DCTN5, ORAI1, PLCZ1, FRMD7,
STARD13, DNER, BPIFB1, CLEC6A, MUC16, SYTL3, IL17F, SLC46A1, SCGB3A2, H4C16, DNAH14, PROKR2, RBM45, AHSA2P, IL31RA, DEFB104A, PTGR2, WIPF2, C1orf52, COMMD1, PLB1, PAOX, MUC20, TIPRL, H19,
SUMF1, ENPP7, CYCSP51, NDUFS7, ACF, MIRLET7E, MIRLET7G, MIR125A, MIR126, MIR140, MIR145, MIR199A1, MIR199A2, MIR215, MIR25, MIR302A, MIR31, MIR93, MIR99B, NEPNP, WG, DEFB104B, H4C15, MIR494, FUT2BP,
MIR598, MIR636, ZGLP1, ENDO1, LINC01672, OCLN, P2RX5-TAX1BP3, RN7SL263P, LINC02605, H3P8, H3P5
